NACHT domain binding
Homo sapiens, Gene Ontology annotations

Binding to a NACHT (NAIP, CIITA, HET-E and TP1) domain. The NACHT domain consists of seven distinct conserved motifs, including an ATP/GTPase specific P-loop, a Mg2+-binding site and five more specific motifs.

Identifier: GO:0032089
Parent terms: is a protein domain specific binding
Aspect: molecular function
Evidence codes: IPI physical interaction

Genes annotated directly (2):
- CARD8 (caspase recruitment domain family member 8): enables, IPI with NLRP3 PMID:15030775; IPI with NLRP2 PMID:15030775
- TRIM16 (tripartite motif containing 16): enables, IPI with NLRP1 PMID:16575408
